Gene set: SEC62
Organism: Saccharomyces cerevisiae
Source: YeastEnrichr library PPI Hubs BioGRID 2018
Set type: interaction partners of the named gene

Genes (55):
SBP1, SHR3, PMT1, ILM1, GPI14, SEC66, YCL021W-A, SEC63, SND3, FRT2, SEC62, GDA1, KSP1, ANP1, SSS1, FLO5, SUC2, EPT1, VRG4, SEC22, YGR130C, SRO9, RPT1, MNN10, SPC1,
GOS1, YPR159C-A, PFA4, DPP1, YKL063C, PSG1, PUF3, FRT1, SPC2, ERV2, ALG9, SCS22, HOC1, FET3, PTC7, SBH1, BFR1, UIP3, TVP15, FKS1, GIS2, MNN11, YSY6, SEC61, SLF1,
LAG1, SEC72, ERG11, PHS1, LIP1
